Organism: Homo sapiens
Source: CellMarker 2.0
Tissue: Prostate
Condition: Prostate Cancer

Marker genes (5):
- VWF (von Willebrand factor): experiment (PMID 35322584)
- ENG (endoglin): experiment (PMID 35322584)
- PECAM1 (platelet and endothelial cell adhesion molecule 1): experiment (PMID 33420488, 35322584)
- SELE (selectin E): experiment (PMID 35322584)
- CDH5 (cadherin 5): experiment (PMID 35322584)

Cell type: Endothelial cell, Prostate, Prostate Cancer
Cell Ontology: CL:0000115
Papers: Single-cell analysis reveals transcriptomic remodellings in distinct cell types that contribute to human prostate cancer progression. Nature cell biology 2021 (PMID 33420488) | Single-Cell RNA-seq Reveals a Developmental Hierarchy Super-Imposed Over Subclonal Evolution in the Cellular Ecosystem of Prostate Cancer. Advanced science (Weinheim, Baden-Wurttemberg, Germany) 2022 (PMID 35322584)
